positive regulation of granulocyte differentiation
Gallus gallus, Gene Ontology annotations

Any process that activates or increases the frequency, rate or extent of granulocyte differentiation.

Identifier: GO:0030854
Synonyms: up regulation of granulocyte differentiation; up-regulation of granulocyte differentiation; upregulation of granulocyte differentiation
Parent terms: is a positive regulation of myeloid leukocyte differentiation; is a regulation of granulocyte differentiation
Regulates: positively regulates granulocyte differentiation
Child terms with annotated genes: positive regulation of eosinophil differentiation (1)
Aspect: biological process
Evidence codes: IBA biological aspect of ancestor; IEA electronic annotation; ISS sequence or structural similarity

Genes annotated directly (3):
- HCLS1 (hematopoietic cell-specific Lyn substrate 1): involved in, IEA
- RUNX1 (runt-related transcription factor 1): involved in, IEA
- TESC (tescalcin): involved in, ISS; IBA

Further genes annotated to more specific terms (1):
- TRIB1 (tribbles pseudokinase 1)
